# Tyr-D-Ala-Gly-D-Trp-Nle-Asp-Phe-NH2

Organism: Homo sapiens
Source: Probes & Drugs

Targets (4):
- CCKAR (cholecystokinin A receptor): cellular pActivity 5.19
- CCKBR (cholecystokinin B receptor): cellular pActivity 6.48
- OPRD1 (opioid receptor delta 1): biochemical pActivity 5.89; cellular pActivity 6.07
- OPRM1 (opioid receptor mu 1): biochemical pActivity 5.64; cellular pActivity 6.34
